Organism: Homo sapiens
Source: Enrichr library Virus-Host PPI P-HIPSTer 2020
Set type: human proteins that interact, or are predicted to interact, with a virus or viral protein
Resource: http://phipster.org/

Genes (15):
- BAG3 (BAG cochaperone 3)
- ESR1 (estrogen receptor 1)
- GRB2 (growth factor receptor bound protein 2)
- ITGA4 (integrin subunit alpha 4)
- SFN (stratifin)
- SRC (SRC proto-oncogene, non-receptor tyrosine kinase)
- STAT1 (signal transducer and activator of transcription 1)
- STAT3 (signal transducer and activator of transcription 3)
- VHL (von Hippel-Lindau tumor suppressor)
- YWHAB (tyrosine 3-monooxygenase/tryptophan 5-monooxygenase activation protein beta)
- YWHAE (tyrosine 3-monooxygenase/tryptophan 5-monooxygenase activation protein epsilon)
- YWHAG (tyrosine 3-monooxygenase/tryptophan 5-monooxygenase activation protein gamma)
- YWHAH (tyrosine 3-monooxygenase/tryptophan 5-monooxygenase activation protein eta)
- YWHAQ (tyrosine 3-monooxygenase/tryptophan 5-monooxygenase activation protein theta)
- YWHAZ (tyrosine 3-monooxygenase/tryptophan 5-monooxygenase activation protein zeta)

Set: Human adenovirus 11a L2 protein III
